Gene list: Deafness-infertility syndrome ORPHA:94064
Species: Homo sapiens
Database: Enrichr library Orphanet Augmented 2021
Set type: genes associated with a disease
Resource: http://www.orphadata.org/

Genes (100):
- ADAM32 (ADAM metallopeptidase domain 32)
- AGO3 (argonaute RISC catalytic component 3)
- AL023806
- ANKRD36 (ankyrin repeat domain 36)
- ANKRD36B (ankyrin repeat domain 36B)
- ARL17B (ARF like GTPase 17B)
- ASB3 (ankyrin repeat and SOCS box containing 3)
- ASTN2 (astrotactin 2)
- ATP9B (ATPase phospholipid transporting 9B)
- ATXN3 (ataxin 3)
- BMS1P1 (BMS1 pseudogene 1)
- C2orf92 (chromosome 2 open reading frame 92)
- CA5A (carbonic anhydrase 5A)
- CACNA1A (calcium voltage-gated channel subunit alpha1 A)
- CATSPER2 (cation channel sperm associated 2)
- CATSPERG (catsper channel auxiliary subunit gamma)
- CCDC144A (coiled-coil domain containing 144A)
- CCDC144BP (coiled-coil domain containing 144B, pseudogene)
- CCDC144CP (coiled-coil domain containing 144C, pseudogene)
- CCDC30 (coiled-coil domain containing 30)
- CFAP54 (cilia and flagella associated protein 54)
- CFAP69 (cilia and flagella associated protein 69)
- CROCCP3 (CROCC pseudogene 3)
- CYB5R5 (cytochrome b5 reductase 5 (putative))
- EYS (EGF-like photoreceptor maintenance factor)
- FAM153B (family with sequence similarity 153 member B)
- FAM153CP (family with sequence similarity 153 member C, pseudogene)
- FAM186A (family with sequence similarity 186 member A)
- FAM221A (family with sequence similarity 221 member A)
- FAM228B (family with sequence similarity 228 member B)
- GABPB2 (GA binding protein transcription factor subunit beta 2)
- GALR1 (galanin receptor 1)
- GNRHR2 (gonadotropin releasing hormone receptor 2 (pseudogene))
- GRM6 (glutamate metabotropic receptor 6)
- HERC2P9 (HERC2 pseudogene 9)
- HINFP (histone H4 transcription factor)
- HNRNPA1P54 (heterogeneous nuclear ribonucleoprotein A1 pseudogene 54)
- HTN1 (histatin 1)
- HYPK (huntingtin interacting protein K)
- KCNB1 (potassium voltage-gated channel subfamily B member 1)
- KCNJ6 (potassium inwardly rectifying channel subfamily J member 6)
- KIAA1328 (KIAA1328)
- KIF6 (kinesin family member 6)
- KIR3DX1 (killer cell immunoglobulin like receptor, three Ig domains X1 (pseudogene))
- KPNA5 (karyopherin subunit alpha 5)
- L3MBTL1 (L3MBTL histone methyl-lysine binding protein 1)
- LRRC37A2 (leucine rich repeat containing 37 member A2)
- LRRC37B (leucine rich repeat containing 37B)
- LRRC74B (leucine rich repeat containing 74B)
- MAS1 (MAS1 proto-oncogene, G protein-coupled receptor)
- MCF2L2 (MCF.2 cell line derived transforming sequence-like 2)
- MDM4 (MDM4 regulator of p53)
- MIPOL1 (mirror-image polydactyly 1)
- MROH7 (maestro heat like repeat family member 7)
- MYO15A (myosin XVA)
- NOPCHAP1 (NOP protein chaperone 1)
- NPAP1 (nuclear pore associated protein 1)
- NPFFR1 (neuropeptide FF receptor 1)
- NPIPB4 (nuclear pore complex interacting protein family member B4)
- NRDE2 (NRDE-2, necessary for RNA interference, domain containing)
- OLA1P3 (OLA1 pseudogene 3)
- OPRM1 (opioid receptor mu 1)
- PDE6A (phosphodiesterase 6A)
- PGBD4 (piggyBac transposable element derived 4)
- PLEKHD1 (pleckstrin homology and coiled-coil domain containing D1)
- POLR2J3 (RNA polymerase II subunit J3)
- POU5F2 (POU domain class 5, transcription factor 2)
- PPIAL4G (peptidylprolyl isomerase A like 4G)
- RPAP2 (RNA polymerase II associated protein 2)
- RPS6KA5 (ribosomal protein S6 kinase A5)
- RSKR (ribosomal protein S6 kinase related)
- SAG (S-antigen visual arrestin)
- SCAND2P (SCAN domain containing 2 pseudogene)
- SEPTIN7P2 (septin 7 pseudogene 2)
- SLC14A2 (solute carrier family 14 member 2)
- SLC35E3 (solute carrier family 35 member E3)
- SLC4A5 (solute carrier family 4 member 5)
- SMG1P7 (SMG1 pseudogene 7)
- SPATA6L (spermatogenesis associated 6 like)
- STAG3L3 (STAG3 cohesin complex component like 3 (pseudogene))
- STRC (stereocilin)
- SUZ12P1 (SUZ12 pseudogene 1)
- TAS2R4 (taste 2 receptor member 4)
- TMEM212 (transmembrane protein 212)
- TOGARAM2 (TOG array regulator of axonemal microtubules 2)
- TRIM73 (tripartite motif containing 73)
- UNC13C (unc-13 homolog C)
- UNC80 (unc-80 subunit of NALCN channel complex)
- WDPCP (WD repeat containing planar cell polarity effector)
- ZBTB25 (zinc finger and BTB domain containing 25)
- ZC3H11D (zinc finger CCCH-type containing 11D)
- ZNF26 (zinc finger protein 26)
- ZNF37BP (zinc finger protein 37B, pseudogene)
- ZNF382 (zinc finger protein 382)
- ZNF383 (zinc finger protein 383)
- ZNF493 (zinc finger protein 493)
- ZNF519 (zinc finger protein 519)
- ZNF774 (zinc finger protein 774)
- ZNF814 (zinc finger protein 814)
- ZNF891 (zinc finger protein 891)
